microRNA set: lipid catabolic process (GO:0016042)
Species: Mus musculus
Database: miEAA, GO Annotations indirect mature

microRNAs (66):
- mmu-miR-665-3p
- mmu-miR-466f-3p
- mmu-miR-1896
- mmu-miR-687
- mmu-miR-339-5p
- mmu-miR-1894-5p
- mmu-miR-129-5p
- mmu-miR-425-5p
- mmu-miR-377-3p
- mmu-miR-151-5p
- mmu-miR-122-5p
- mmu-miR-7b-5p
- mmu-miR-10a-5p
- mmu-miR-105
- mmu-miR-292a-5p
- mmu-miR-129-1-3p
- mmu-miR-1938
- mmu-miR-712-5p
- mmu-miR-709
- mmu-miR-329-3p
- mmu-miR-298-5p
- mmu-miR-669o-5p
- mmu-miR-5125
- mmu-miR-294-3p
- mmu-miR-3082-5p
- mmu-miR-695
- mmu-miR-343
- mmu-miR-883a-3p
- mmu-miR-362-3p
- mmu-miR-129-2-3p
- mmu-miR-302d-3p
- mmu-miR-291a-3p
- mmu-miR-29a-3p
- mmu-miR-1195
- mmu-miR-3110-5p
- mmu-miR-196a-5p
- mmu-miR-883b-3p
- mmu-miR-196b-5p
- mmu-miR-302b-3p
- mmu-miR-1199-5p
- mmu-miR-302a-3p
- mmu-miR-1954
- mmu-miR-290a-5p
- mmu-miR-466i-3p
- mmu-miR-3105-5p
- mmu-miR-467b-5p
- mmu-miR-3087-3p
- mmu-miR-876-5p
- mmu-miR-126a-3p
- mmu-miR-3089-5p
- mmu-miR-186-5p
- mmu-miR-669c-5p
- mmu-miR-3473c
- mmu-miR-5135
- mmu-miR-541-5p
- mmu-miR-546
- mmu-miR-706
- mmu-miR-3470b
- mmu-miR-181a-5p
- mmu-miR-139-5p
- mmu-miR-10b-5p
- mmu-miR-3080-3p
- mmu-miR-207
- mmu-miR-145a-5p
- mmu-miR-758-3p
- mmu-miR-295-3p
